Organism: Homo sapiens
Source: Enrichr library ClinVar 2025
Set type: genes associated with a disease
Resource: https://www.ncbi.nlm.nih.gov/clinvar/

Genes (18):
- TSEN54 (tRNA splicing endonuclease subunit 54)
- L1CAM (L1 cell adhesion molecule)
- CASK (calcium/calmodulin dependent serine protein kinase)
- SETD2 (SET domain containing 2, histone lysine methyltransferase)
- DDX3X (DEAD-box helicase 3 X-linked)
- ATP13A2 (ATPase cation transporting 13A2)
- STXBP1 (syntaxin binding protein 1)
- SRD5A3 (steroid 5 alpha-reductase 3)
- WDR37 (WD repeat domain 37)
- OFD1 (OFD1 centriole and centriolar satellite protein)
- VLDLR (very low density lipoprotein receptor)
- KIAA0586 (KIAA0586)
- PMM2 (phosphomannomutase 2)
- OXR1 (oxidation resistance 1)
- RARS2 (arginyl-tRNA synthetase 2, mitochondrial)
- PLA2G6 (phospholipase A2 group VI)
- SPTAN1 (spectrin alpha, non-erythrocytic 1)
- SLC6A8 (solute carrier family 6 member 8)

Set: CONGENITAL CEREBELLAR HYPOPLASIA
